Phenotype: increased partial thromboplastin time
Species: Rattus norvegicus
Database: Rat Genome Database, Mammalian Phenotype annotations
Description: increased amount of time it takes blood to clot after the addition of phospholipid, calcium, and an activator, e.g., silica, kaolin; measure of the quality of the intrinsic and common coagulation pathways
Identifier: MP:0012359
Synonyms: increased activated thromboplastin time; increased aPTT; prolonged activated partial thromboplastin time
Parent terms: is a increased bleeding time; is a abnormal partial thromboplastin time

Genes whose perturbation gives this phenotype (1):
- F8 (coagulation factor VIII): PMID:24931420; PMID:20626616
